Organism: Homo sapiens
Source: Enrichr library Rare Diseases GeneRIF ARCHS4 Predictions
Set type: genes associated with a disease
Resource: https://www.ncbi.nlm.nih.gov/gene/about-generif

Genes (200):
ABLIM2 ABRA AC013461.1 ACTN2 ACTN3 ADPRHL1 ADSS1 AGL ALPK3 AMOT AMOTL1 AMPD1 ANKRD2 ANKRD23 APOBEC2 ART1 ART3 ASB10 ASB15 ASB2 ATP2A1 ATP2A2 BTBD1 C10orf71 CA3
CACNA1S CACNB1 CACNG1 CALML6 CAND2 CAP2 CASQ1 CAVIN4 CH17-472G23.4 CHRNA10 CKM CKMT2 CLCN1 CLIC5 CLTCL1 CMYA5 COL17A1 COQ8A CORO6 COX6A2 CSRP3 DCAF6 DES DHRS7C DUSP13B
DUSP26 DUSP29 DYRK1B ENO3 FBP2 FBXO40 FHIP1A FHL1 FHL3 FITM1 FXYD1 FYCO1 GAMT GPD1L GYS1 HJV HOXC10 HRC HSPB2-C11orf52 HSPB6 HSPB8 IDI2 IRS4 JPH1 JPH2
KBTBD12 KCNJ12 KIF13A KIF1C KLHL15 KLHL31 KLHL38 KLHL40 KLHL41 LAMA3 LDB3 LDHD LMCD1 LMOD2 LRRC14B LRRC2 LRRC20 LRRC39 MB MFN2 MSS51 MUSTN1 MYADML2 MYBPC1 MYBPC2
MYF6 MYH1 MYH2 MYH7 MYL1 MYL11 MYL3 MYLK2 MYOM1 MYOM2 MYOM3 MYOT MYOZ1 MYOZ3 MYPN NEB NFE2L1 NRAP NT5C1A OBSCN PACSIN3 PDE4DIP PDLIM3 PEBP4 PERM1
PFKFB1 PFKM PGAM2 PGM1 PHKA1 PLPP7 POPDC3 PPDPFL PPP1R3A PPP1R3C PRKAG3 PROB1 PTP4A3 PYGM RBM24 RP11-451G4.2 RP11-766F14.2 RP6-24A23.6 RPL3L RPL7P3 RTN2 RYR1 SCN4A SEMA6C SETD7
SGCA SGCG SH3BGR SHISA4 SIX1 SLC25A4 SLN SMCO1 SMPX SMTNL1 SMTNL2 SMYD1 SNTA1 SPEG SPEN SRL SRPK3 STAC3 STBD1 STYXL2 SVIL SYNM SYNPO SYNPO2L SYPL2
TACC2 TCAP TCEA3 TMEM38A TMEM52 TMOD4 TNNC1 TNNC2 TNNI1 TNNI2 TNNT1 TNNT3 TPM2 TRDN TRIM54 TTN TXLNB UBR3 UCP3 UNC45B USP13 VGLL2 XIRP2 YBX3 YIPF7

Gene set: Nance-Horan syndrome
